FAM163A (Homo sapiens): relations recorded in curated interaction databases

FAM163A interacts with ATN1 (IntAct) [PMID 32814053]; CRTAP (BioGRID) [PMID 33961781]; CRYAA (IntAct) [PMID 32814053]; DLG1 (IntAct) [PMID 24550280]; F13A1 (IntAct) [PMID 32814053]; FGFR3 (IntAct) [PMID 32814053]; GAD2 (IntAct/BioGRID) [PMID 32296183]; GET3 (IntAct) [PMID 32296183]; GIPC1 (IntAct) [PMID 32814053]; GRIN2C (IntAct) [PMID 32814053]; GSN (IntAct) [PMID 32814053]; HSPB1 (IntAct) [PMID 32814053]; HTT (IntAct) [PMID 32814053]; INSL3 (BioGRID) [PMID 33961781]; KIF1B (IntAct) [PMID 32814053]; KLHL22 (BioGRID) [PMID 33961781]; P3H1 (BioGRID) [PMID 33961781]; PECAM1 (IntAct) [PMID 32814053]; RNF11 (IntAct) [PMID 32814053]; RWDD2B (IntAct/BioGRID) [PMID 32296183]; SFN (BioGRID) [PMID 33961781]; SPAG9 (BioGRID) [PMID 33961781]; TMEM179B (IntAct/BioGRID) [PMID 32296183]; TRIM68 (BioGRID) [PMID 33961781]; UBE2K (IntAct) [PMID 32814053].
FAM163A interacts with UBQLN1 (IntAct) [PMID 32814053]; UBR3 (BioGRID) [PMID 33961781]; VIM (IntAct) [PMID 32814053]; WDR47 (IntAct/BioGRID) [PMID 28514442, 33961781]; WFS1 (IntAct) [PMID 32814053]; YWHAB (IntAct/BioGRID) [PMID 28514442, 33961781]; YWHAE (IntAct/BioGRID) [PMID 28514442, 33961781]; YWHAG (IntAct/BioGRID) [PMID 28514442, 33961781]; YWHAH (BioGRID) [PMID 33961781]; YWHAQ (BioGRID) [PMID 33961781]; YWHAZ (IntAct/BioGRID) [PMID 28514442, 33961781].